Set: phosphotransferase activity, phosphate group as acceptor (GO:0016776)
Species: Caenorhabditis elegans
Database: WormEnrichr library Coexpression Predicted GO Molecular Function 2018
Set type: genes predicted for the term from their co-expression with genes already linked to it

Genes (87):
- aat-1 (Large neutral amino acids transporter small subunit 1)
- ash-2 (B30.2/SPRY domain-containing protein;Set1/Ash2 histone methyltransferase complex subunit ash-2)
- ate-1 (ATE_N domain-containing protein;Arginyl-tRNA--protein transferase 1)
- bli-5 (Kunitz-type protein bli-5)
- bre-5 (Beta-1,3-galactosyltransferase bre-5;Hexosyltransferase)
- C27F2.4 (Methyltransferase BUD23)
- C47B2.2 (Phosphoribosyltransferase domain-containing protein)
- C47G2.3 (Mitochondrial import inner membrane translocase subunit tim-22)
- C53A5.17 (tRNA (guanine(37)-N(1))-methyltransferase)
- C56C10.9 (45 kDa calcium-binding protein)
- cap-1 (F-actin-capping protein subunit alpha)
- cap-2 (F-actin-capping protein subunit beta)
- cdc-73 (Cell division cycle protein 73)
- ced-10 (Ras-related protein ced-10)
- ced-12 (Cell death abnormality protein 12)
- cic-1 (Cyclin-C)
- dhhc-4 (DHHC-types zinc finger protein;Palmitoyltransferase;Zinc finger DHHC domain-containing protein 4)
- dvc-1 (DNA-dependent metalloprotease dvc-1)
- ekl-4 (DNA methyltransferase 1-associated protein 1)
- emb-30 (Abnormal embryogenesis protein 30)
- emg-1 (Ribosomal RNA small subunit methyltransferase nep-1)
- evl-18 (Cell division control protein 45 homolog)
- F10E9.4 (uncharacterized protein)
- F54E7.9 (N-terminal methionine N(alpha)-acetyltransferase NatE)
- F55A11.4 (EF-hand domain-containing protein)
- F56C11.3 (Sulfhydryl oxidase)
- fkb-1 (peptidylprolyl isomerase)
- frh-1 (Frataxin, mitochondrial)
- guk-1 (guanylate kinase)
- hap-1 (Inosine triphosphate pyrophosphatase)
- hmg-5 (HMG box-containing protein 5)
- inx-21 (Innexin)
- josd-1 (ubiquitinyl hydrolase 1)
- lcmt-1 (Leucine carboxyl methyltransferase 1)
- let-381 (Forkhead box protein F)
- lhpp-1 (Phospholysine phosphohistidine inorganic pyrophosphate phosphatase)
- lin-26 (Transcription factor lin-26)
- lpd-8
- lsm-3 (U6 snRNA-associated Sm-like protein LSm3)
- ltah-1.1 (Aminopeptidase ltah-1.1)
- maea-1 (E3 ubiquitin-protein transferase MAEA)
- mbk-2 (Dual specificity tyrosine-phosphorylation-regulated kinase mbk-2)
- mdt-10 (Mediator of RNA polymerase II transcription subunit 10)
- mdt-18 (Mediator of RNA polymerase II transcription subunit 18)
- mgl-1 (G-protein coupled receptors family 3 profile domain-containing protein;putative metabotropic glutamate receptor mgl-1)
- mig-2 (Ras-related C3 botulinum toxin substrate 1;Signal recognition particle protein)
- mtg-1 (CP-type G domain-containing protein;Mitochondrial GTPase 1)
- mtm-1 (Phosphatidylinositol-3,5-bisphosphate 3-phosphatase mtm-1)
- mxl-1 (Max-like protein 1)
- nfyb-1 (Nuclear transcription factor Y subunit nfyb-1)
- nfyc-1 (Nuclear transcription factor Y subunit nfyc-1)
- nstp-1 (UAA transporter)
- nuaf-6 (Phytoene synthase)
- nxt-1 (NTF2-related export protein)
- oxi-1 (Ubiquitin-protein ligase E3B)
- oxy-4 (putative cytosolic Fe-S cluster assembly factor oxy-4)
- pab-2 (Polyadenylate-binding protein)
- pign-1 (GPI ethanolamine phosphate transferase 1)
- plp-1 (Transcriptional activator plp-1)
- prel-1 (PRELI/MSF1 domain-containing protein)
- rab-14 (Ras-related protein Rab-14)
- rfk-1 (riboflavin kinase)
- rib-1 (Exostosin-1 homolog)
- rib-2 (Exostosin-like-3 homolog)
- rnf-121 (E3 ubiquitin ligase rnf-121)
- rnf-126 (RING-type E3 ubiquitin transferase)
- rnf-5 (E3 ubiquitin ligase rnf-5;RING finger protein 5;RING-type E3 ubiquitin transferase)
- rpac-19 (putative DNA-directed RNA polymerases I and III subunit RPAC2)
- rpb-10 (DNA-directed RNA polymerases I, II, and III subunit RPABC5)
- rpb-8 (putative DNA-directed RNA polymerases I, II, and III subunit RPABC3)
- rpoa-49 (RNA polymerase I associated factor, A49-like protein)
- sec-12 (WD_REPEATS_REGION domain-containing protein)
- set-29 (SET domain-containing protein)
- strd-1 (STE20-related kinase adapter protein strd-1)
- taf-7.1 (TAFII55 protein conserved region domain-containing protein)
- trpp-5 (Trafficking protein particle complex subunit 5)
- twk-49 (Potassium channel domain-containing protein)
- ugt-50 (Putative UDP-glucuronosyltransferase ugt-50;UDP-glucuronosyltransferase;glucuronosyltransferase)
- wdr-60 (WD Repeat protein)
- Y39G8B.2 (NADP-dependent oxidoreductase domain-containing protein)
- Y48E1C.2 (carnosine N-methyltransferase)
- Y52B11A.3 (Cytochrome-b5 reductase;cytochrome-b5 reductase)
- Y52B11A.4 (GTP-binding protein GEM)
- Y54G11A.9 (Core domain-containing protein)
- Y57G11C.33 (Ras modification protein ERF4)
- zhit-1 (HIT-type domain-containing protein)
- ztf-3 (C2H2-type domain-containing protein)
